# secondary hyperparathyroidism

Organism: Xenopus laevis
Source: Alliance of Genome Resources disease annotations
Evidence codes: IEA electronic annotation

Abnormally elevated PARATHYROID HORMONE secretion as a response to HYPOCALCEMIA. It is caused by chronic KIDNEY FAILURE or other abnormalities in the controls of bone and mineral metabolism, leading to various BONE DISEASES, such as RENAL OSTEODYSTROPHY.

Associated genes (7):
- casr.S (calcium-sensing receptor S homeolog): marker via orthology, IEA based on CASR (Hsa) | implicated via orthology, IEA based on CASR (Hsa)
- eng.L (endoglin L homeolog): marker via orthology, IEA based on ENG (Hsa)
- eng.S (endoglin S homeolog): marker via orthology, IEA based on ENG (Hsa)
- ptgs2.L (prostaglandin-endoperoxide synthase 2 L homeolog): marker via orthology, IEA based on PTGS2 (Hsa)
- ptgs2.S (prostaglandin-endoperoxide synthase 2S homeolog): marker via orthology, IEA based on PTGS2 (Hsa)
- tnfrsf11b.L (tumor necrosis factor receptor superfamily member 11b L homeolog): marker via orthology, IEA based on TNFRSF11B (Hsa)
- tnfrsf11b.S (tumor necrosis factor receptor superfamily member 11b S homeolog): marker via orthology, IEA based on TNFRSF11B (Hsa)

Identifier: DOID:12466
Synonyms: secondary hyperparathyroidisms
Parent terms: is a hyperparathyroidism
